Organism: Bos taurus
Source: Gene Ontology annotations
Aspect: biological process
Evidence codes: IEA electronic annotation

Genes annotated directly (2):
- FDPS (farnesyl diphosphate synthase): involved in, IEA
- GGPS1 (geranylgeranyl diphosphate synthase 1): involved in, IEA

GO term: trans, trans-farnesyl diphosphate biosynthetic process
The chemical reactions and pathways resulting in the formation of 2-trans,6-trans-farnesyl diphosphate from prenyl diphosphate.
Identifier: GO:0045337
Synonyms: farnesyl diphosphate anabolism; farnesyl diphosphate biosynthesis; farnesyl diphosphate formation; farnesyl diphosphate synthesis
Parent terms: is a phospholipid biosynthetic process; is a terpenoid biosynthetic process; is a farnesyl diphosphate metabolic process; is a dimethylallyl diphosphate metabolic process
